THIORIDAZINE
Homo sapiens, Harmonizome dataset DGIdb Drug Targets 2026

A phenothiazine derivative having a methylsulfanyl subsitituent at the 2-position and a (1-methylpiperidin-2-yl)ethyl] group at the N-10 position. (Chemical Entities of Biological Interest Ontology, CHEBI_9566)

Link: https://dgidb.org/results?searchType=drug&searchTerms=THIORIDAZINE
Set type: drug
Association: protein-drug associations by data aggregation and curation
Measurement: association by data aggregation

Genes (17):
DRD5, DRD1, HTR2A, DRD2, ADRA1A, HTR6, HTR2C, HTR7, DRD4, DRD3, CYP2D6, PPARD, HTR1A, CBX1, HRH1, ATXN2, EHMT2
